Kinase: SIK3 (SIK family kinase 3)
Species: Homo sapiens
Database: KEA3, BioGRID 2021 library
Content: binding partners from BioGRID

Interacting proteins (28):
EGLN3, SIK1, PPP3CA, HDAC5, PRKACA, YWHAQ, TRAF1, OCIAD2, TRIP6, VIRMA, TRIM66, BICD1, MAP3K7, YWHAH, YWHAE, PRKAA1, INS, YWHAZ, HIF1AN, TRIM25, SMAD2, PPP3CC, ZFP36L2, SFN, YWHAB,
SMAD3, ELAVL1, TAB2
